Organism: Mus musculus
Source: miEAA, GO Annotations indirect mature

microRNAs (75):
mmu-miR-709, mmu-miR-466f-3p, mmu-miR-5119, mmu-miR-466d-3p, mmu-miR-129-1-3p, mmu-miR-301b-3p, mmu-miR-3071-5p, mmu-miR-1197-3p, mmu-miR-129-5p, mmu-miR-743b-3p, mmu-miR-9-3p, mmu-miR-5124a, mmu-miR-340-5p, mmu-miR-669m-3p, mmu-miR-26a-5p, mmu-miR-451a, mmu-miR-466e-3p, mmu-miR-466e-5p, mmu-miR-495-3p, mmu-miR-3094-5p, mmu-miR-362-5p, mmu-miR-3064-5p, mmu-miR-297a-5p, mmu-miR-150-5p, mmu-miR-490-3p,
mmu-miR-467f, mmu-miR-1897-5p, mmu-miR-3083-5p, mmu-miR-149-5p, mmu-let-7b-5p, mmu-miR-669d-5p, mmu-miR-216a-5p, mmu-miR-298-5p, mmu-miR-324-3p, mmu-miR-425-5p, mmu-miR-669f-3p, mmu-miR-3089-5p, mmu-miR-1199-5p, mmu-miR-15a-5p, mmu-miR-883b-5p, mmu-miR-1195, mmu-miR-129-2-3p, mmu-miR-9-5p, mmu-miR-5127, mmu-miR-467g, mmu-miR-466p-5p, mmu-miR-1192, mmu-miR-223-3p, mmu-miR-466k, mmu-miR-541-5p,
mmu-miR-17-5p, mmu-miR-297b-3p, mmu-miR-3110-5p, mmu-miR-24-3p, mmu-miR-1896, mmu-miR-3473b, mmu-miR-1971, mmu-miR-7b-5p, mmu-miR-181a-5p, mmu-miR-466n-3p, mmu-miR-466i-5p, mmu-miR-199a-5p, mmu-miR-466a-5p, mmu-miR-466d-5p, mmu-miR-30e-5p, mmu-miR-5135, mmu-miR-671-5p, mmu-miR-34b-5p, mmu-miR-5125, mmu-miR-466a-3p, mmu-miR-743a-3p, mmu-miR-1187, mmu-miR-466l-5p, mmu-miR-1981-5p, mmu-miR-3085-3p

microRNA set: voltage-gated sodium channel activity (GO:0005248)
